Compound: CHLOROTHIAZIDE
Species: Homo sapiens
Database: DGIdb

Targets (6):
- CA2 (carbonic anhydrase 2): TEND, TTD, TdgClinicalTrial
- KCNMA1 (potassium calcium-activated channel subfamily M alpha 1): TEND
- CA4 (carbonic anhydrase 4): TEND, TdgClinicalTrial
- HMGCS2 (3-hydroxy-3-methylglutaryl-CoA synthase 2): PharmGKB
- SLC12A3 (solute carrier family 12 member 3): inhibitor; ChEMBL, GuideToPharmacology, TEND, TdgClinicalTrial
- CA1 (carbonic anhydrase 1): TEND, TdgClinicalTrial
